hsa-miR-425-5p
Homo sapiens, ENCORI (starBase), predicted sites supported by Argonaute CLIP-seq

Targets (1653):
ZFP14, FNBP1, KATNBL1, E2F3, MAL2, KHDC4, CPLANE1, RCHY1, STAT2, ATP11C, PPIP5K2, NCAM1, LCOR, C17orf58, PPM1F, H2AJ, STX12, ARL6IP5, SMG1, USF3, TTC3, SPATA2, GLS, KPNA6, RFWD3,
C3orf80, POU2F2, GOLT1B, FMR1, DCTN4, AL445685.3, RAB6B, NSUN2, CD93, TMED7-TICAM2, CARD10, SREBF1, ADD3, KRAS, MTUS1, UBE2N, GOLM2, PTEN, GPRC5B, MAP1B, SEPTIN11, UBE2V1, QKI, SEPTIN2, CCT2,
ARID2, SMARCA5, EGR3, EFHD2, SEC14L1, USP37, C1GALT1C1, NDRG4, SLC23A2, CNOT6, IL18BP, UBXN4, RAPGEF1, NCDN, AMIGO2, LIPT2, SPRED1, SLC5A3, ERLEC1, SLC43A3, SCOC, CALU, PMP2, LARP4B, PCDHB14,
FDFT1, NUP188, TPT1, PSMA4, ARL5A, SPTLC2, AGO2, ZBTB43, RCAN1, DICER1, RAD9A, SPAST, HMGB2, ATP2B1, FN3KRP, ARHGEF12, HSD17B11, MAPKBP1, PAPOLA, SNX12, GMFB, UBA6, AASDHPPT, MAN2A2, RMND5A,
GABRB3, FAM20B, PPFIBP1, SPARC, SLC15A4, GPAM, WRNIP1, HBEGF, SLC25A46, HIPK2, STX7, ANKRD52, SMARCD1, STMN1, RETREG1, ARF3, LARP1, PDK1, TPI1, VPS26B, CCND1, PDCD4, BTG3, PLXNA2, ZMYM4,
ATAD2, ZC2HC1A, SPRY4, ITPKB, GINS1, UBQLN2, MINDY2, NCOA3, ABRAXAS1, HDGFL3, CEP170B, TMEM43, FSCN1, FBXO45, MAGT1, PRKCB, TARDBP, ARL2BP, NETO2, NETO1, BSN, SELENOI, HNRNPA0, CCL7, TLK1,
VTA1, RAPGEF2, DHX40, ZNF625, SEC11A, SERTAD2, AFAP1, CANT1, SPAG9, CALD1, CCSER2, CRYBG3, CANX, CLASP2, TYW3, FBXL5, DPYSL2, HTATSF1, WASF3, ENOPH1, TLE4, SLC5A6, ZNF417, ZNF367, SLC25A25,
CEP95, TRNT1, SH3BGRL3, CTDSPL, TET2, GOT1, PAK2, NUP210, TMED2, WLS, BPNT2, SEMA4B, ZNF783, MAPK8, NECAP2, CCND2, GDAP1, ATXN1L, REEP5, SYNGR1, PDCD10, EPS15, BCAS2, RSF1, RPS6KB1,
COL5A1, SYN2, CALM1, BICRAL, LRCH1, DPY19L1, ALDH5A1, TRIM37, IL11, SCAMP1, DTX4, GPATCH11, FBXW2, OTUD4, TTYH3, PTPRN2, PCGF5, YPEL2, DLG1, TMTC2, ZBTB44, HEATR5B, MDM4, NFE2L2, MED14,
VCPIP1, SLC6A1, METTL21A, SS18L1, FXYD6, ARHGAP20, PLCB2, XRN1, SERPINE1, FBXW11, DYNLRB1, CCDC127, MIMS2, RAE1, SCML1, SERPINB9, CHURC1, TUBA1B, UBE2V2, VAPB, SLC16A3, CHFR, ATP6V1C1, CDH13, RUBCN,
B3GLCT, FLNC, ADGRL2, ATP5MJ, CREBZF, DDX5, ERBIN, CDV3, DEK, RALYL, SACK1D, IKZF2, PRMT3, JADE1, ABAT, SNX1, MPEG1, MTMR12, DENND1A, TTL, NEDD4, WSB1, CD55, TMEM14A, CYBRD1,
LCP1, AL035078.4, RBMS3, TRIM44, ZNF121, RAB3IP, WNT5A, BTN2A1, CSNK1G3, FBXL17, MATR3, CUX1, CDC25B, LSM5, KBTBD2, ARRDC3, MXI1, C6orf120, GCLM, PPA1, ANAPC16, GPT2, POLR1F, SHE, KCNAB2,
GSE1, PPP2R1B, TMEM41A, POPDC1, MICAL3, YTHDF1, SLC7A1, OTUD6B, SEPTIN3, CASQ2, MYO5A, LAMP2, C2orf69, PIGK, LYPLA1, ELOVL5, FOXJ3, C19orf12, WDR45B, CFL2, MANEA, ARCN1, PEX5, CTTNBP2NL, MAP3K20,
GEMIN5, ASS1, EPS8, RCOR1, MAP2K6, PPP3CA, UBTD2, CTSC, ETF1, ALDH1A1, DPYSL3, PDIK1L, AL355312.5, TMEM209, EIF3H, CD44, TOMM40L, PECAM1, SNCA, ZC3H6, CAVIN1, RBBP5, GLO1, ATG13, SPRYD7,
CUL4B, UBE2E1, TMED8, ZC3H11A, MIGA1, CREB3L2, INA, NECAB1, MAN1A2, ACER3, GGPS1, DYNC1LI2, DDX10, ATP1B1, RANBP2, RTN3, OLR1, USP28, ABHD14B, THBD, OCRL, VAMP1, DDI2, RPL13A, SUZ12,
MMUT, SLC39A14, TGFBR2, DESI2, PDE3B, PRPS2, MINDY1, PFDN4, AGFG2, STAU1, FAM13B, ATF2, RAN, HNRNPH3, NOTCH1, EXOC5, DSG2, PDCL, ZBTB34, CYLD, PTOV1, ZNF585A, CERS6, CADM4, CDC42BPA,
LRP12, ZNF746, NMD3, NIPA1, LRIG1, CYBB, ZCCHC2, RNF144B, STXBP3, CALM2, GIMAP8, STRAP, YARS1, SLC35F2, KMT5B, HECA, SYNJ2, DRC4, ZNF10, YWHAQ, GLCCI1, GCC1, EFNB2, CHAMP1, PTGES2,
TMEM267, ZMAT2, LIMCH1, AP3M1, CAMLG, RBM47, MECP2, TMED9, LNX2, SERPINB5, TEAD1, PCNX4, ZNF70, PTGS1, ARMCX5-GPRASP2, LIFR, AIFM1, KIF11, IGFBP5, LETMD1, ZC3HAV1, LIPA, ZNF460, SLC30A7, LATS2,
KMT5A, STK24, AC027644.4, SLC6A6, PLAGL2, HDLBP, WASF2, HABP4, MGAT4A, ZFP82, PTAR1, POGK, SYNJ2BP, REV3L, MAFG, TMEM18, AGPS, B4GALT6, EGFR, DUS4L-BCAP29, STAT3, MAP2K1, ALG2, RAI14, ZBTB6,
CRIPT, ARAP2, KLHL24, RCN1, TRAPPC10, SDE2, UTP14C, PPP1R3D, TOP2B, TIMM10B, GDI2, YWHAG, ZNF586, DUSP2, TSC22D3, CRAMP1, FNDC3A, TM2D1, LTO1, REPS1, GNAZ, TMEM127, SIX1, SATB2, RPA2,
AC009879.3, HSDL1, FST, TBL1XR1, PRRC2C, MRPL42, AMOTL1, CHD9, TMEM144, MAPK6, TNFRSF10B, FKBP4, RNF168, PPM1B, PATL1, PPP1R12B, CPLX2, PPP1R21, GNA13, SLITRK6, ABCC5, HMGA2, TXNDC12, LRRC40, FAM89A,
MN1, HMMR, N4BP3, TRIO, SNAP23, MAP3K5, APP, PDRG1, ZNF12, TMEM185B, SERAC1, EIF1AX, METTL16, NUFIP2, USP6NL, SACS, DERL1, PHTF2, AL358113.1, STRN, CYREN, RTF2, AKAP12, ASB1, D2HGDH,
MAPK1IP1L, DAPK1, DIABLO, GCOM1, MTF1, PNN, PTP4A1, EID2, POFUT3, SNAP91, DNAAF9, CBR1, ANXA2, PDE5A, MIER3, RHBDF1, ZRANB2, ZBED6, TTBK2, CTSS, ITGAV, NEXMIF, LRRC59, SFT2D1, HNRNPD,
VAT1, B3GALNT1, FAM168B, TCF3, TSPAN17, CSTF3, SLC39A6, PDP1, SLC12A2, PPIC, ATP6V1D, DNAL1, CDC50A, LITAF, PAK4, HMG20A, TGIF1, NRAS, EEA1, PCMT1, STC2, IL1R1, FAM20C, SAMD4B, NFIL3,
PAFAH1B1, STXBP5, CMTM4, RGS5, INTS6, TMEM263, QSER1, TIGAR, MSMO1, FAM219A, TSPAN7, STK39, METAP1, PERP, HSPD1, ZFX, CD59, PALS2, BLOC1S5, CDC42SE2, KLC2, SRC, RBMXL1, ARL4C, ZNF148,
RNF145, FHL1, HIPK3, RAB3A, NECAB3, EIF4A2, LRRC8A, TNS1, LMAN2L, TMEM178A, MAPRE1, AREL1, NPM1, NUDT21, GOLGA4, ZKSCAN8, LDOC1, ZNF652, PEX13, PLEKHA3, SAT1, TIMM10, PEDS1, ZNF518B, CRBN,
STK25, CHST3, YWHAZ, OSTM1, ADGRF5, SESN2, PPAT, ZMYND8, RGS4, GALNT2, PDPR, KXD1, EPM2AIP1, PDE4D, PLEKHB2, REPS2, MUC15, RNF38, SEMA3C, ITGA6, ANKRD1, GAS1, GNB4, PABIR2, RCC2,
PGK1, FRMD4B, ANLN, H3-3B, RND3, SLC35B4, CASD1, JAG1, NTRK2, AP4E1, PAFAH1B2, KLHDC3, RDH11, SYNJ1, ZDHHC17, KLF7, SDC2, PDZD11, MAML1, LARP4, MBTD1, CYFIP1, DNAJB6, ATP2A2, ARFGEF2,
TP53INP2, AMMECR1, VPS72, PLCB1, CPEB2, HNRNPA3, MET, PTCD3, EDNRA, KLHL21, ZNF440, IFFO2, GLIS3, WDR82, DDAH1, PFN2, CELF2, ZSCAN25, IQSEC1, FZR1, MAFK, ACVR1B, RFFL, PUM1, GFPT1,
MEGF9, LRRK2, CCSAP, PLSCR4, DAG1, FTO, MLEC, ZNF264, ACVR2B, CBX6, BCL7A, SCP2, NDUFA10, ZBTB40, F11R, PGM2L1, OAS2, ITGB3, KCNIP1, ERBB4, CREB1, NAV2, TRA2A, USP25, PPTC7,
SIKE1, YOD1, PAWR, PEX12, RASA1, EML4, TJP2, CCDC186, NEBL, CRTAP, PDCD6-AHRR, PALM2AKAP2, FRS2, KAT6A, CTNND1, CD109, ATP5MC3, MRPS18A, AC087721.2, TM9SF3, APPBP2, PTPN11, GABPA, PPM1L, PNP,
SCD, RBM8A, SPTY2D1, JMJD1C, DVL1, SPRYD3, CDC50B, COX20, DUSP5, BNIP2, FGFBP3, MIA3, STARD7, SLC35A5, BCL11A, RFX5, AXIN2, SLC39A10, BRWD1, BRD3, IL6ST, SLC38A2, TRAK1, BCL7B, MAT2A,
RBAK, FOXN3, ACSL1, TMX1, SERTAD3, TLNRD1, SAE1, HSPH1, CHP1, SLC35D4, PTCH1, NEU3, CHSY1, LNPK, SYNCRIP, GNS, PNMA1, C12orf43, ZHX3, SLC8A1, MEF2C, PDS5B, AHCTF1, BLTP2, NPTXR,
FRY, UBE3C, SASH1, NFE2L1, MYO18A, RIMOC1, HSBP1, ZNF770, TMEM25, ANKRD46, POLH, GOSR2, ASAP2, SPIN1, EDIL3, ADARB1, BRSK2, CNOT6L, PIK3AP1, SHCBP1, CYFIP2, ST8SIA3, ETV5, JAM3, IL1RAP,
SLC7A11, EGLN3, CDH11, SSR3, TMOD2, BCOR, BACH1, DMD, TMEM70, NCOA5, TICAM2, AGFG1, SOX9, MRPL9, APMAP, MBLAC2, GPD2, RAB5IF, ETS2, TIA1, GSTA4, NXF1, LEPROTL1, SH3PXD2A, RC3H1,
CNST, UBP1, PTPN12, HMGXB4, EPB41L3, MYOF, BCAT1, VPS13A, CTSB, ACAP2, EOGT, ARIH1, GNPTAB, ANKRD40, MAN1A1, CARD8, TNC, NFYA, HGF, CHIC1, ZNF398, MSL2, RAB11A, GLUD1, MPRIP,
ASAP1, GOLPH3, U2SURP, CPD, PPP2CB, ZNF318, WDFY3, TMED7, ADSS2, PRSS23, CARM1, UBLCP1, PREPL, CXCL6, IFNGR1, SMC1A, PTPN9, MEF2A, SELENOT, KLHL28, RPRD1B, TSHZ1, EPB41L1, TPX2, ABLIM1,
CAMSAP2, CBX5, ANKRD13C, SCD5, DHCR24, PAH, SEPTIN9, ZDHHC20, LCLAT1, AR, IGF1R, INSR, CBL, USP31, INSIG1, LRPPRC, GRIA1, UBE2G1, COX8A, SMIM13, LPCAT2, FAM133B, HP1BP3, SLC31A1, ZDBF2,
OGA, RAB1B, IGF2BP3, MAP9, PPP2R5E, PPP1R12A, DUSP1, MICU3, RHOB, CDCA4, ATP9A, DNAJB14, MMP10, ARHGAP21, ZFHX4, PRRC1, ABT1, CGNL1, STC1, MAPK1, GTPBP10, MID1, DHTKD1, ZBTB21, UBE2D3,
HERC2, DPYD, RSBN1, PALS1, TBCEL, PPP1R3C, ATP5IF1, LANCL1, BMPR2, KLHL3, FGF13, SYPL1, VEPH1, SP3, SECISBP2L, SSR1, DHCR7, MARCKS, IRF2BP2, FBN1, SORL1, HACE1, VGLL3, FOXJ2, DCTD,
RNF19A, COL18A1, RAB3B, SOS1, PHF3, SPATS2L, PRKD3, DCP1A, DENR, TXNRD1, ITCH, ADH5, ADNP2, PPP2R2A, CPSF6, AMMECR1L, KLF11, STX3, DCTPP1, SEC24C, TMEM109, POLE3, DNAJC14, TGIF2-RAB5IF, IMPDH1,
NPNT, DNAJC10, YRDC, DTX3L, NFKB1, ATP11A, NFAT5, SLC3A2, EXOSC2, KAT7, RAB14, KLHL14, IQGAP1, SLC35E1, SCARB2, KDM5A, EIF4A1, DR1, UAP1, UBE2E3, MESD, NSD2, TPD52, LDB3, NT5C2,
CEP350, MIB1, ANP32A, SMCHD1, TMEM106B, MAP3K3, NCOA6, TNRC6A, STAC, NOTCH2, BEX4, PDE4B, DCK, ARMCX3, DSTN, LRP11, ZMPSTE24, ADIPOR2, FLVCR1, WAPL, MOB1B, MEP1A, PSMD10, CEBPA, AC244197.3,
SLC16A10, C4orf46, SACM1L, SENP3-EIF4A1, PEX19, CNOT4, SRL, RRP1B, VEZF1, CIBAR1, TSPAN12, MOXD1, ACADSB, SLC4A7, ATP7B, FGF2, ASPH, SLC7A6, PRDM8, EAF1, CMTM6, FOXK2, STK35, ELAVL4, ZFAND1,
RALGAPB, SAMD4A, KLHL12, GPCPD1, SLC25A27, KLF10, MTMR9, ZNF304, DSP, GPRASP3, ZNF451, B2M, B4GALT5, PHF20, ELMOD2, TENT4A, NEK9, CALM3, TNFAIP8, BCLAF1, SARNP, MRPS10, DDHD1, RNF217, EPHB3,
VAMP4, PTP4A2, GIT1, EMC1, PDPK1, B4GALT3, ALDH9A1, RABAC1, DEGS1, IPO7, VSNL1, VPS4B, TBK1, POMT2, HPS5, HDGF, ZFP91, MYLIP, LEPROT, SP1, ZEB1, CHN1, ZMAT3, RANBP6, EEIG2,
POFUT1, ZNF24, HMGN3, PSMC6, SERPINI1, CBFB, LZTFL1, TMF1, LOXL2, HYOU1, APLN, TMED4, CIAPIN1, PCYT1A, TTF2, NIPSNAP3A, CADM2, RGS16, RNF6, PCDH7, TAOK1, OSBPL8, INSIG2, PLAU, OPN3,
TOR1AIP1, UBR3, DYRK1A, SH3BP5L, ANKRD50, PGM2, SEC61B, NR1D2, FOXP1, SLC41A1, HHIP, GID4, SGSH, WTAP, ETV1, CHMP7, PLAGL1, MAP3K21, ICMT, ZFHX3, UBQLN1, UBE2Z, RGMB, NECAP1, AUH,
RHOA, MED21, GABRG2, TAF15, TSN, PAICS, RBM39, ZCCHC14, BLOC1S6, IDH1, EXOG, TOP1, PCBP2, BZW1, AC015813.2, ATXN1, CCNT2, RAB8B, ROBO1, GPAT3, GNAQ, AP3D1, SCN3B, CIPC, SMC4,
DCUN1D4, PPP2CA, C8orf33, PLD1, MAZ, INO80D, CD164, COA7, API5, PTTG1IP, DLST, VPS13C, TET3, ZNF33A, DGKD, NAP1L5, SERBP1, GCA, MBD1, SEC23IP, TBC1D20, CNOT11, UBR5, ADPGK, PRKAG2,
MED13, AFDN, LCA5, DIPK2A, ACSL3, TAX1BP1, ETNK1, TNIP2, MELK, MGLL, PRDX6, PEDS1-UBE2V1, UBAP2, OLFM3, HIPK1, MPHOSPH10, LUC7L3, FAR1, INPP4A, FBXO41, AGL, WWC3, LRRC58, HSP90B1, SRPK2,
MAN1C1, PSMD12, C6orf62, HOXB3, QDPR, THBS1, TSEN15, NMNAT2, RAB3GAP1, EEF2K, WBP1L, PPIL4, AC048338.2, UBE2D1, MPPED1, PRKAA1, SLC7A2, WARS1, THUMPD1, CLDN11, GINS4, COPS2, SOBP, RAP1A, LPP,
PURA, ZNF587, DUSP16, GNAI3, TANC1, LPIN3, SLC47A1, ALG10B, EHF, HMGN4, NDUFA5, KMT2A, B4GALT1, KCTD10, SORBS2, CMTR1, OSBPL1A, GET1, SIRT1, PRKCI, MYCT1, FAM241A, HBP1, RIOX2, PEG10,
XIAP, C5orf24, CAVIN2, KIF1A, SLC20A2, MRPL19, DCTN6, ABL2, GNG12, ATP6V1F, BCAP29, GHITM, ZNF649, GLB1, SIAH2, NARS1, BBS7, TMEM167A, RREB1, LPGAT1, RIOK1, CHUK, NECTIN4, CCDC91, RIT1,
PNMA8A, DCAF7, VPS41, DENND5A, SLC2A13, PANK3, RNF11, SF3B1, TRIP11, TEX261, ECT2, SUSD6, FBXO7, EFR3A, CLSTN3, MAP2K3, SCML2, RAP2C, GSK3B, MOGS, ECHDC3, CFAP97, NEMP1, ATG12, RHOD,
UBL3, WDR26, CFAP20, RAPH1, MTCL2, CAP1, PDE10A, ZIC5, RNPC3, MAFF, SPOPL, PPP1CC, PAG1, CD274, VEZT, KIAA1586, KDELR2, DYNC1I2, ARHGAP35, GFER, MIDN, GCN1, EXOC7, ACYP2, NUSAP1,
PTPN3, YTHDF3, AGGF1, CYB561, ILF2, MFSD8, URI1, ABCA1, TENT4B, RICTOR, RPS6KA3, ADAR, MTDH, PICALM, SHOC2, ABHD2, SPECC1L, TMEM181, UBFD1, COL12A1, SLC16A1, HSPA13, TEX2, VPS8, CACNB4,
SFT2D3, ACBD3, GAPDH, AFF4, COL5A2, TRIM2, SMAD5, SMIM14, PKIA, LRRC20, CLIP4, IPMK, PHACTR2, ANTXR1, MTAP, SRSF1, CNIH1, ITGB8, MPZL1, ZNF28, NOL3, VDAC3, EIF3M, POLR2M, SLC9A6,
ATP1B3, KIF2A, ADAM19, DPY19L3, ADRA2A, VTI1A, CPEB4, NPY1R, TRAM2, HACD2, AC048338.1, EIF3J, PDLIM5, BIRC5, CDC27, IST1, NACC1, CALCRL, ZYG11A, STAM, NONO, HIC2, SRGAP1, MYLK, PHC3,
CA2, AP2B1, PPP4R3A, SLC44A1, ZNF700, PNMA2, JADE2, EFCAB14, TMEM132B, MTURN, CLOCK, IMP4, UBR2, ATRNL1, TRA2B, PRPF8, VXN, PCDH9, AL135905.2, MTR, SLC19A1, MACROH2A2, SNX18, SLK, ATP8A1,
CAMK4, AP5B1, TRAPPC8, CREBRF, PAIP2, TBCCD1, WDR1, CHKB-CPT1B, GNL3L, CTNNA1, LIN7C, LGALSL, RAB23, G3BP2, HIF1AN, RAB10, ZNF397, FJX1, CPT1B, NOVA1, DYNLT3, CDK14, OBI1, QRICH1, IGFBP6,
SNRK, DOHH, SERP1, FAM78A, USP22, MIS18BP1, CPOX, BCL2, FYCO1, PELI3, CSNK1G1, SCRN1, KLHL9, PPM1H, AFG2A, C2CD2, MED13L, STYX, EXT1, UCP2, UBE2A, SHROOM2, HSPA9, TMED10, PAK3,
RAB22A, COLEC12, NGDN, HECTD1, RPS6KA5, SRI, TSC22D2, RUFY2, MYT1L, SRSF11, RETREG3, KCNT2, FAS, CXCL8, TFRC, PURB, SLC30A1, GCNT1, PEAK1, ALG11, PPP1R15B, PARP14, LPAR1, G3BP1, EPC1,
CAPN7, FCHSD2, DPAGT1, IPO5, NIPA2, WDR17, DLD, AQP3, RABGEF1, CCNG1, ARL5B, UTP25, AHRR, NUCB1, VMA21, TOM1L1, AP1M2, MLLT10, SCN9A, KLF3, CTTN, PHF12, GUF1, GFM1, ATL3,
ANKHD1, TANC2, TP53RK, TRIM59, PSMD5, ENO1, THRB, IFITM1, CDC14A, SHMT2, RPS21, PAPSS1, LAPTM5, MCRS1, AC136475.9, SSH2, ARK2N, YBX3, IDS, ITSN1, PADI2, APOOL, HSPB8, TMEM41B, ERI1,
TMEM65, TGFBR1, RAD23B, ENAH, JARID2, UNKL, EPHB4, SLC25A37, STX2, LIN28B, DDX6, SPTBN1, NREP, AC008770.2, TIMP2, NAA50, LZTR1, NUP62, TNFAIP3, AL031708.1, SMAD2, RBM48, SRP9, SCN1A, S100A11,
MTHFD2, IRAK3, TIMP3
